# phosphatidylethanolamine floppase activity

Organism: Homo sapiens
Source: Gene Ontology annotations
Aspect: molecular function
Evidence codes: IDA direct assay

Catalysis of the movement of phosphatidylethanolamine from the cytosolic to the exoplasmic leaflet of a membrane, using energy from the hydrolysis of ATP.

Genes annotated directly (1):
- ABCB1 (ATP binding cassette subfamily B member 1): enables, IDA (part of phospholipid translocation; has input 1,2-diacyl-sn-glycero-3-phosphoethanolamine zwitterion) PMID:8898203

Identifier: GO:0140341
Synonyms: phosphatidylethanolamine floppase activity (cytosolic to exoplasmic leaflet)
Parent terms: is a floppase activity
